# Cer(d18:0/12:0)

Organism: Homo sapiens
Source: Harmonizome dataset HMDB Metabolites of Enzymes
Set type: metabolite
Association: protein-metabolite associations by manual literature curation
Measurement: association by literature curation

Genes (64):
NPC2, GLTP, GBA1, GALC, ACER1, PIGU, NSMAF, CERT1, ACER2, PIGL, GPAA1, SMPD1, PLEKHA8P1, PIGQ, PIGZ, PIGW, B3GNT5, PIGK, UGCG, PIGN, CERS5, GM2A, SMPD3, GBA2, CPTP,
B3GALT5, PIGB, KLRB1, PIGF, LBP, PIGV, SMPD4, CD1E, PIGM, PIGG, GLTPD2, SMPD2, ENPP7, SGMS1, PIGO, CD1D, PIGP, ASAH1, CERS1, ASAH2B, CD1B, ASAH2, SPHK1, CD1A, ABCA7,
PIGA, PLEKHA8, PIGH, PIGX, SGPL1, CERK, PIGT, CD1C, PIGC, PIGS, UGT8, GBGT1, PIGY, SGMS2

Link: http://www.hmdb.ca/metabolites/HMDB11758
